# PMC5389977 F3

Organism: Homo sapiens
Source: Enrichr library PFOCR Pathways 2023
Set type: genes read from a pathway figure of a published paper
Resource: https://pfocr.wikipathways.org/

Genes (10):
- EGF (epidermal growth factor)
- EGFR (epidermal growth factor receptor)
- GHR (growth hormone receptor)
- JAK2 (Janus kinase 2)
- LEF1 (lymphoid enhancer binding factor 1)
- MTOR (mechanistic target of rapamycin kinase)
- PTEN (phosphatase and tensin homolog)
- STAT5A (signal transducer and activator of transcription 5A)
- TF (transferrin)
- TRF

Study: PMC5389977
